Disease: Charcot-Marie-Tooth disease recessive intermediate D
Species: Xenopus laevis
Database: Alliance of Genome Resources disease annotations
Description: A Charcot-Marie-Tooth disease intermediate type that has material basis in homozygous mutation in the COX6A1 gene on chromosome 12q24.
Identifier: DOID:0110203
Synonyms: autosomal recessive intermediate Charcot-Marie-Tooth disease D; autosomal recessive intermediate Charcot-Marie-Tooth disease type D; CMTRID; COX6A1-RELATED CONDITION; RI-CMT type D
Parent terms: is a Charcot-Marie-Tooth disease intermediate type; is a autosomal recessive disease
Evidence codes: IEA electronic annotation

Associated genes (2):
- cox6a1.L (cytochrome c oxidase subunit 6A1 L homeolog): implicated via orthology, IEA based on COX6A1 (Hsa)
- cox6a1.S (cytochrome c oxidase subunit 6A1 S homeolog): implicated via orthology, IEA based on COX6A1 (Hsa)
